oculocutaneous albinism type VI
Rattus norvegicus, Alliance of Genome Resources disease annotations

An oculocutaneous albinism that has material basis in an autosomal recessive null mutation of the SLC24A5 gene on chromosome 15q21.1.

Identifier: DOID:0080614
Synonyms: OCA6; oculocutaneous albinism-6; OCULOCUTANEOUS ALBINISM TYPE 6; SLC24A5-RELATED CONDITION; SLC24A5-RELATED DISORDERS
Parent terms: is a Nonsyndromic Oculocutaneous Albinism
Evidence codes: IEA electronic annotation

Associated genes (1):
- Slc24a5 (solute carrier family 24 member 5): implicated via orthology, IEA based on SLC24A5 (Hsa)
